Organism: Escherichia coli K-12
Source: Gene Ontology annotations
Aspect: biological process
Evidence codes: EXP inferred from experiment; IEA electronic annotation; IMP mutant phenotype

Genes annotated directly (1):
- rcbA (double-strand break reduction protein): acts upstream of or within, EXP PMID:22343303; IMP PMID:22343303

Genes annotated directly: involved in, IEA (11):
rep, sbcD, ligB, gyrA, parC, recA, ligA, tdk, recT, dinB, mutL

Further genes annotated to more specific terms (224):
ada, alkA, alkB, apaG, argR, cas1, cas2, casD, cho, dam, diaA, dinG, dksA, dnaA, dnaB, dnaC, dnaE, dnaG, dnaJ, dnaN, dnaQ, dnaT, DnaX-gamma, DnaX-tau, endA,
exoX, fimB, fimE, fliZ, gph, gyrB, hchA, hda, helD, hofM, hofN, hofO, hofP, hofQ, holA, holB, holC, holD, holE, hsdM, hsdR, hsdS, hupA, hupB, ihfA,
ihfB, insA1, insA2, insA3, insA4, insA5, insA6, insA7, insB1, insB2, insB3, insB4, insB5, insB6, insC1, insC2, insC3, insC4, insC5, insC6, insD1, insD2, insD3, insD4, insD5,
insD6, insE1, insE2, insE3, insE4, insE5, insF1, insF2, insF3, insF4, insF5, insG, insH1, insH10, insH11, insH2, insH21, insH3, insH4, insH5, insH6, insH7, insH8, insH9, insI1,
insI2, insI3, insK, insL1, insL2, insL3, intA, intD, intE, intF, intR, intS, intZ, lexA, lhr, mcrB, McrB-S, mcrC, mfd, mrr, mug, mukB, mukE, mukF, mutH,
mutM, mutS, mutT, mutY, nei, nfi, nfo, nrdD, nth, nudG, ogt, parE, pepA, phr, pinE, pinQ, pinR, polA, polB, priA, priB, priC, prlC, radA, radD,
rarA, rayT, rdgC, recB, recC, recD, recF, recG, recJ, recN, recO, recQ, recR, rmuC, rnhA, rnhB, rnt, rpnA, rpnB, rpnC, rpnE, rpoH, rtcB, rusA, ruvA,
ruvB, ruvC, sbcB, sbcC, sgbU, ssb, sseA, sulA, tag, topA, topB, tus, umuC, umuD, ung, uspB, uup, uvrA, uvrB, uvrC, uvrD, vsr, xerC, xerD, xisE,
xseA, xseB, xthA, yagA, yagL, ybaV, ybaZ, ybcK, ybfD, ybjD, ycaQ, ydaV, ydcC, yebG, yedK, yegP, yfdM, ygdG, yhbO, yhgH, yhhI, yoaA, yrdD, yrfG

GO term: DNA metabolic process
Any cellular metabolic process involving deoxyribonucleic acid. This is one of the two main types of nucleic acid, consisting of a long, unbranched macromolecule formed from one, or more commonly, two, strands of linked deoxyribonucleotides.
Identifier: GO:0006259
Synonyms: cellular DNA metabolism; DNA metabolism
Parent terms: is a nucleic acid metabolic process
Child terms with annotated genes: DNA replication (65); DNA topological change (7); DNA replication initiation (10); DNA replication termination (4); DNA repair (90); base-excision repair, AP site formation (5); DNA damage tolerance (8); DNA modification (9); DNA catabolic process (11); DNA recombination (102); DNA integration (29); DNA strand elongation (6); DNA replication, Okazaki fragment processing (1); DNA protection (1); maintenance of DNA repeat elements (3); DNA-templated DNA replication maintenance of fidelity (18); resolution of DNA recombination intermediates (4); DNA biosynthetic process (19)
